Organism: Dictyostelium discoideum
Source: Gene Ontology annotations
Aspect: biological process
Evidence codes: IBA biological aspect of ancestor; IEA electronic annotation

Genes annotated directly (1):
- DDB_G0269220 (cytochrome c oxidase subunit VIb): involved in, IEA; IBA

Further genes annotated to more specific terms (6):
- DDB_G0289203 (hypothetical protein)
- DDB_G0288831 (hypothetical protein)
- DDB_G0276777 (hypothetical protein)
- DDB_G0281505 (hypothetical protein)
- DDB_G0272302 (hypothetical protein)
- DDB_G0288903 (hypothetical protein)

GO term: respiratory chain complex IV assembly
The aggregation, arrangement and bonding together of a set of components to form respiratory chain complex IV (also known as cytochrome c oxidase), the terminal member of the respiratory chain of the mitochondrion and some aerobic bacteria. Cytochrome c oxidases are multi-subunit enzymes containing from 13 subunits in the mammalian mitochondrial form to 3-4 subunits in the bacterial forms.
Identifier: GO:0008535
Synonyms: cytochrome c oxidase complex assembly
Parent terms: is a cytochrome complex assembly
Child terms with annotated genes: mitochondrial respiratory chain complex IV assembly (7)
